Organism: Macaca mulatta
Source: Gene Ontology annotations
Aspect: biological process
Further genes annotated only to more specific terms: 443
Evidence codes: IBA biological aspect of ancestor; IEA electronic annotation

Genes annotated directly (1):
- CRK (CRK proto-oncogene, adaptor protein): involved in, IBA; IEA

Genes annotated directly: involved in, IEA (7):
JAK1 FARP1 DOK7 RAC1 LRP4 MUSK AXL

Genes annotated directly: involved in, IBA (5):
- CNKSR2 (connector enhancer of kinase suppressor of Ras 2)
- CNKSR1 (connector enhancer of kinase suppressor of Ras 1)
- GRB2 (growth factor receptor bound protein 2)
- IPCEF1 (interaction protein for cytohesin exchange factors 1)
- CNKSR3 (CNKSR family member 3)

GO term: enzyme-linked receptor protein signaling pathway
The series of molecular signals initiated by an extracellular ligand binding to a receptor on the surface of the target cell, where the receptor possesses catalytic activity or is closely associated with an enzyme such as a protein kinase, and ending with the regulation of a downstream cellular process, e.g. transcription.
Identifier: GO:0007167
Synonyms: enzyme linked receptor protein signaling pathway; enzyme linked receptor protein signalling pathway
Parent terms: is a cell surface receptor signaling pathway
Child terms with annotated genes: receptor guanylyl cyclase signaling pathway (10); cell surface receptor protein tyrosine kinase signaling pathway (309); cell surface receptor protein serine/threonine kinase signaling pathway (132); cell surface receptor protein tyrosine phosphatase signaling pathway (2); leukemia inhibitory factor signaling pathway (6)
